Organism: Pseudomonas aeruginosa PAO1
Source: Gene Ontology annotations
Aspect: molecular function
Evidence codes: IEA electronic annotation

Genes annotated directly (1):
- PA0920 (hypothetical protein): enables, IEA

GO term: phosphatidylglycerol lysyltransferase activity
Catalysis of the reaction: 1,2-diacyl-sn-glycero-3-phospho-(1'-sn-glycerol) + L-lysyl-tRNA(Lys) = 1,2-diacyl-sn-glycero-3-phospho-1'-(3'-O-L-lysyl)-sn-glycerol + tRNA(Lys).
Identifier: GO:0050071
Synonyms: lysylphosphatidylglycerol synthase activity
Parent terms: is a aminoacyltransferase activity
